Organism: Homo sapiens
Source: Gene Ontology annotations
Aspect: biological process
Evidence codes: IDA direct assay; IEA electronic annotation; NAS non-traceable author statement

Genes annotated directly (3):
- RNF4 (ring finger protein 4): involved in, IDA PMID:20943951
- SRRT (serrate, RNA effector molecule): involved in, NAS PMID:11239002
- RBM4 (RNA binding motif protein 4): involved in, IDA PMID:17284590

Genes annotated directly: involved in, IEA (8):
CYP1A1, SERPINF1, CPOX, GRIA1, GSTK1, FECH, ATR, ALAD

Further genes annotated to more specific terms (17):
GSTO2, HNRNPA1, HSF1, ZC3H12A, PPIF, DAXX, DDX3X, SLC38A2, AQP9, ZFAND1, NEFL, MKNK2, UROS, DHX36, MAPK13, VCP, GSTO1

GO term: response to arsenic-containing substance
Any process that results in a change in state or activity of a cell or an organism (in terms of movement, secretion, enzyme production, gene expression, etc.) as a result of an arsenic stimulus from compounds containing arsenic, including arsenates, arsenites, and arsenides.
Identifier: GO:0046685
Synonyms: response to arsenic
Parent terms: is a response to chemical
Child terms with annotated genes: cellular response to arsenic-containing substance (15); detoxification of arsenic-containing substance (1); response to arsenite(3-) (1); response to arsenite ion (3); response to sodium arsenite (6)
